'de novo' actin filament nucleation
Macaca mulatta, Gene Ontology annotations

The actin nucleation process in which actin monomers combine in the absence of any existing actin filaments; elongation of the actin oligomer formed by nucleation leads to the formation of an unbranched filament.

Identifier: GO:0070060
Parent terms: is a actin nucleation
Aspect: biological process
Evidence codes: IBA biological aspect of ancestor

Genes annotated directly (1):
- JMY (junction mediating and regulatory protein, p53 cofactor): involved in, IBA
